Relations of Homo sapiens N4BP2 in MSigDB transcription factor motif sets, through Pathway Commons

N4BP2 has its expression controlled by PITX2.